Disease: hereditary spastic paraplegia 72B
Species: Danio rerio
Database: Alliance of Genome Resources disease annotations
Description: A hereditary spastic paraplegia that has material basis in compound heterozygous mutation in the REEP2 gene on chromosome 5q31.
Identifier: DOID:0070642
Synonyms: autosomal recessive spastic paraplegia type 72; spastic paraplegia 72, autosomal recessive; spastic paraplegia 72B; spastic paraplegia 72B, autosomal recessive; SPG72B
Parent terms: is a autosomal recessive disease; is a hereditary spastic paraplegia
Evidence codes: IEA electronic annotation

Associated genes (1):
- reep2 (receptor accessory protein 2): implicated via orthology, IEA based on REEP2 (Hsa)
